# regulation of extracellular matrix organization

Organism: Canis lupus familiaris
Source: Gene Ontology annotations
Aspect: biological process
Evidence codes: IBA biological aspect of ancestor; IEA electronic annotation

Any process that modulates the frequency, rate or extent of extracellular matrix organization.

Genes annotated directly (3):
- ZNF469 (zinc finger protein 469): involved in, IEA
- ANGPTL7 (angiopoietin like 7): involved in, IBA; IEA
- RECK (reversion inducing cysteine rich protein with kazal motifs): involved in, IEA

Further genes annotated to more specific terms (21):
IL6 DDR1 COLGALT1 TGFBR3 AEBP1 AGT RIC1 EMILIN1 ADTRP NOTCH1 RGCC SMAD4 FAP TNFRSF1B EFEMP2 POPDC1 A0A8I3MLP2 TIMP3 DDR2 PDPN TGFB2

Identifier: GO:1903053
Synonyms: regulation of extracellular matrix organisation
Parent terms: is a regulation of cellular component organization
Regulates: regulates extracellular matrix organization
Child terms with annotated genes: regulation of extracellular matrix constituent secretion (5); regulation of extracellular matrix disassembly (8); regulation of extracellular matrix assembly (7); negative regulation of extracellular matrix organization (8); positive regulation of extracellular matrix organization (11); regulation of collagen fibril organization (4)
